GO term: regulation of B cell proliferation
Species: Canis lupus familiaris
Database: Gene Ontology annotations
Description: Any process that modulates the frequency, rate or extent of B cell proliferation.
Identifier: GO:0030888
Synonyms: regulation of B lymphocyte proliferation; regulation of B-cell proliferation; regulation of B-lymphocyte proliferation
Parent terms: is a regulation of lymphocyte proliferation; is a regulation of B cell activation
Regulates: regulates B cell proliferation
Child terms with annotated genes: negative regulation of B cell proliferation (7); positive regulation of B cell proliferation (19)
Aspect: biological process
Evidence codes: IBA biological aspect of ancestor; IEA electronic annotation

Genes annotated directly (4):
- AHR (aryl hydrocarbon receptor): involved in, IEA
- CD22 (CD22 molecule): involved in, IBA; IEA
- IKZF3 (IKAROS family zinc finger 3): involved in, IEA
- MZB1 (marginal zone B and B1 cell specific protein): involved in, IEA

Further genes annotated to more specific terms (26):
- MIF (macrophage migration inhibitory factor)
- ATM (ATM serine/threonine kinase)
- SASH3 (SAM and SH3 domain containing 3)
- TNFSF13 (TNF superfamily member 13)
- EPHB2 (EPH receptor B2)
- PTPRC (protein tyrosine phosphatase receptor type C)
- TFRC (transferrin receptor)
- TNFRSF21 (TNF receptor superfamily member 21)
- IRS2 (insulin receptor substrate 2)
- A0A8I3RXZ7
- IL4 (interleukin 4)
- TYROBP (transmembrane immune signaling adaptor TYROBP)
- IL10 (interleukin 10)
- RC3H1 (ring finger and CCCH-type domains 1)
- TNFSF13B (TNF superfamily member 13b)
- BCL2 (BCL2 apoptosis regulator)
- CLCF1 (cardiotrophin like cytokine factor 1)
- A0A8I3PIW2
- BMI1 (BMI1 proto-oncogene, polycomb ring finger)
- GPR183 (G protein-coupled receptor 183)
- NFATC2 (nuclear factor of activated T cells 2)
- CD38 (CD38 molecule)
- BST1 (bone marrow stromal cell antigen 1)
- TNFRSF13C (TNF receptor superfamily member 13C)
- TLR9 (toll like receptor 9)
- TNFRSF13B (TNF receptor superfamily member 13B)
